Abnormal drug response
Homo sapiens, Human Phenotype Ontology gene annotations

An anomalous response to a medication related to individual variation in metabolic or immune response to drugs varying from potentially from potentially life-threatening adverse drug reactions to alteration of therapeutic efficacy.

Identifier: HP:0020169
Parent terms: is a Abnormality of metabolism/homeostasis

Genes with this phenotype in their diseases (3):
- CES1 (carboxylesterase 1): Monocyte Esterase Deficiency (OMIM:618057)
- MEFV (MEFV innate immunity regulator, pyrin): Sweet syndrome (ORPHA:3243, occasional)
- PTPN6 (protein tyrosine phosphatase non-receptor type 6): Sweet syndrome (ORPHA:3243, occasional)
